Organism: Homo sapiens
Source: Gene Ontology annotations
Aspect: molecular function
Evidence codes: IBA biological aspect of ancestor; IDA direct assay; IEA electronic annotation; IMP mutant phenotype; ISS sequence or structural similarity; NAS non-traceable author statement; TAS traceable author statement

Genes annotated directly (11):
- ANO1 (anoctamin 1): enables, ISS; IEA
- ANO6 (anoctamin 6): enables, IMP PMID:22006324
- CLCN1: enables, IMP PMID:22521272; IMP PMID:26007199; IMP PMID:26502825; IEA; 1 more
- CLCN2: enables, IDA PMID:16155254; IDA PMID:29403011; IDA PMID:36964785; TAS PMID:7795595; 2 more
- CLCN3 (Cl-/H+ antiporter 3): enables, TAS PMID:7665160
- CLCN4 (Cl-/H+ antiporter 4): enables, TAS PMID:8069296; IEA
- CLCN5 (Cl-/H+ antiporter 5): enables, IMP PMID:8559248; IEA; IBA
- CLCN6 (Cl-/H+ antiporter 6): enables, IDA PMID:20466723; NAS PMID:8543009; NAS PMID:9224655; IEA; 1 more
- CLCNKA: enables, TAS PMID:8041726; IEA; IBA
- CLCNKB: enables, TAS PMID:8041726; IEA; IBA
- TMC4 (transmembrane channel like 4): enables, IMP PMID:34429071; IDA PMID:34468713; IBA

Complexes and other annotated entities (1):
- Inward rectifier potassium channel 13 complex: enables, IDA PMID:9620703

GO term: voltage-gated chloride channel activity
Enables the transmembrane transfer of a chloride ion by a voltage-gated channel. A voltage-gated channel is a channel whose open state is dependent on the voltage across the membrane in which it is embedded.
Identifier: GO:0005247
Synonyms: voltage gated chloride channel activity; voltage-dependent chloride channel activity
Parent terms: is a chloride channel activity; is a voltage-gated monoatomic anion channel activity
